[125I]CGP 23996
Homo sapiens, DGIdb

Targets (5):
- SSTR1 (somatostatin receptor 1): agonist; GuideToPharmacology
- SSTR2 (somatostatin receptor 2): agonist; GuideToPharmacology
- SSTR3 (somatostatin receptor 3): agonist; GuideToPharmacology
- SSTR4 (somatostatin receptor 4): agonist; GuideToPharmacology
- SSTR5 (somatostatin receptor 5): agonist; GuideToPharmacology
